# Skeletal Muscle Male (part 1 of 2)

Organism: Homo sapiens
Source: Harmonizome dataset Roadmap Epigenomics Cell and Tissue DNA Methylation Profiles
Set type: cell type or tissue
Association: gene-cell type or tissue associations by differential methylation of gene across cell types and tissues
Measurement: DNA methylation by bisulfite sequencing, MeDIP-seq, or MRE-seq

High dna methylation (2719):
TEX22, ADAM10, NFKBIE, TWSG1, DSE, SYAP1, PLAU, CHFR, ALDH1L1-AS2, XPR1, ADAMTS13, SUMF1, RASSF8, CPSF7, NAGK, C10orf55, CCDC62, ZNF816, QKI, PRMT8, RNF214, PIGH, PLEKHA6, ZBTB20, C1GALT1,
RASSF8-AS1, RASL12, BBLN, PABPC1L, LOC100506207, SLC35B3, SIGMAR1, SETMAR, ANO9, C15orf40, SGMS2, MNT, ABHD14A-ACY1, KDM2B, PLXNB2, SSX2IP, AGAP11, VKORC1L1, WDR83, ACSL3, KCTD6, LOC541467, NPTX2, CTSA, ZNF302,
MIR3615, KCNE2, CENPA, S1PR5, ENPP1, SRSF12, CCNYL1, PDGFRA, DEXI, TMEM134, DOLPP1, LOC100132111, INTS6, CISD3, PAX7, ISL2, GINM1, DGKH, HSDL2, MAZ, RPUSD1, KLHL5, LOC100128770, FAM217B, HIRIP3,
PICALM, LRRC49, FGF19, CTNNA1, FKBP2, ATP1A1, NDFIP1, OPN3, EZH2, GAP43, ANKRD39, SLC16A1, PPP1R3D, CNTROB, RNPEP, BSPRY, SPHK2, NPB, PAFAH1B2, KCNT1, USP33, MAP4K2, EMX2OS, MYEF2, FSTL4,
FAM174C, COMMD10, LRP12, MEX3C, PPARG, TMEM165, PUM2, NEDD1, IGF2-AS, SIPA1L3, TMEM238, ABHD17C, ZXDC, UBN2, CBX7, PLSCR3, ERLIN1, RALGAPA1, EIF4ENIF1, ENAH, TMEM63C, PON2, FRAT2, GNG12, ADARB1,
AGPAT5, LMO7, PPTC7, PPP2CB, MVB12A, C1RL-AS1, MIS12, ARL2-SNX15, YIPF4, HSPH1, ARMC6, NIPAL2, WFIKKN1, RHOBTB3, SCNN1D, LOC113230, RASSF10, CNGB3, MRPL10, LRRC46, FGF8, NPW, SSBP4, ANKRD50, PPA2,
SMOX, PCOLCE, NIBAN3, OTUD4, ZBTB2, BANF1, CDS1, ZNF664, LRRC26, GPX7, FGD5-AS1, SPRN, APOBEC3G, CRYBG1, DNAJB14, HDIP1, ZNF205-AS1, SIM2, VPS36, DCAF10, RAB12, ATRAID, CLDN15, ATP13A3, GRIN1,
ASIC3, ZNF687, AZIN1, IRF2BP2, PID1, ZNF445, DPYSL4, MECOM, SMAD4, TPMT, DUSP7, PAMR1, FBXL8, PKHD1L1, BRME1, SGPP1, TMEM240, ALG12, LIPE, CLK3, VWA7, PDGFC, FCAR, MICALL2, GREM1,
MARS1, NR1D2, LINC00114, HMGN1, CLEC3B, UBE2S, TMEM92, PPM1A, KIFC2, HSPA8, ZBTB9, LOC440600, STMN1, ZNF425, MIF, SIN3A, LAMB1, TLX1, TOB1, COMTD1, PRR7, GRASLND, PTGFRN, TNFRSF1A, AKAP11,
TMEM53, DHRS4-AS1, TUBG1, RETREG3, HFM1, GPI, PRKAR2B, OLFM3, MIR3665, FBXO44, PIGQ, DNAJC3, PHF23, VPREB1, GPR137, STARD5, PDXK, ADGRB1, LOC100289495, DUSP2, LAD1, RAP1B, HSPA12B, SLFN13, PDZD2,
CDK2AP2, MLYCD, SMCR8, IDH1-AS1, ALX4, IDH1, SPTBN1, ANKS1B, LMO2, GAB1, GGTA1P, SLC43A3, RAD18, CYP11A1, CCDC50, HOTAIR, CHURC1-FNTB, LRPAP1, SCN3B, FOS, RET, LYPD3, INVS, ANAPC1P1, LINC00574,
EPS15, PRNP, XPA, LPCAT2, PNPLA6, TLK1, LMX1B, UCHL1, DIDO1, PHLDA1, TRNT1, VWA5B2, ATP6V0E2-AS1, MELTF-AS1, PCGF5, POLR3D, CCDC178, TCERG1, USP3, FABP5, KCTD8, PARD6A, SCT, LINC00029, ARHGEF19,
GRIN2C, EN2, ZMYM2, ZNF501, ATP6V0C, LOC100133286, AHSA2P, ZNF777, SKOR1, ZNF536, CHPF, SIK3, SLC11A2, CHST14, SUPV3L1, FZD2, FIGNL2, PTMS, LINC00466, SLAIN1, ERI3, CRIP2, GYG1, ZFP36L2, PTH1R,
FAM229A, SHISA8, POC1B, PABPC4, KCNJ5-AS1, HMOX2, RNPEPL1, IGF2, NRIP3, ROCK1P1, PPP5D1P, MNX1, PRDX5, MEX3A, TOP2B, NTM, MELTF, LBX2, CHRAC1, PGLYRP2, PKN2, ZNF764, UTS2B, ARPC1B, TFAP2B,
NOS2, LINC03124, FAIM, ADAMTSL5, TLX1NB, PMS1, MTHFSD, TGM6, ADAMTS9-AS2, REV1, ZNF22-AS1, SHTN1, UBE2J1, ZNF287, DUSP8, GPD1L, RPL10A, SVEP1, CMPK1, F12, INSM1, NFKB1, PGM3, PIP4P1, CACHD1,
PRSS56, ABCG4, NAP1L1, PTGER2, ADAM9, STS, TIAM2, YWHAB, DMAC2L, TERC, CELF4, SEC14L6, CNR1, NID1, KCNK4, EDEM3, PLD4, PAWR, VSIG8, FOXP4, CLDN11, NSG2, ARMCX1, GAS1, ACAA1,
DMKN, CREB1, OLIG1, LINC00235, XKR5, EML4, PROKR1, RHBDD1, U2AF1, MT2A, LAMP3, PHF10, NSUN7, RBP7, BFSP2, GIPC2, FIS1, IDH2, MFSD6, GGTLC1, CDX2, KAT6B, ANKRD46, INAVA, ADAMTS18,
FBXO36, TP53INP2, LRIG3, ZNFX1, GGT1, ATP8B5P, ZFAS1, FLJ44313, IRX3, HSPA6, PPM1E, IGLL1, POU4F1, NFIL3, INTS14, MACC1, EFNA4, LOC283731, LOC440461, OSBPL6, ZBTB7C, MTAP, TADA1, GMPS, LINC00842,
REPS1, NMT2, HRAS, SLCO4C1, TUBB4B, DLG4, SLITRK5, AK4, DRAM1, ADAMTSL2, PRTFDC1, LIME1, AMT, NICN1, MPV17L2, ADCY10, UBE2Q1, B3GALT4, HBP1, SOX6, PRR18, INMT-MINDY4, HASPIN, CACNA1G-AS1, FANCE,
UBXN2A, MBLAC1, WEE2-AS1, LOC101559451, KCNMB4, SLC12A2, SGCE, MXI1, CDYL, ZNF33B, ETV5, TMEM260, VPS37D, ARHGAP19-SLIT1, GRHL3, OSGIN2, PAICS, BABAM1, LONRF1, PLA2R1, F11R, HK2, ASCL1, E2F1, DYNC2I1,
PTPRN2, MAP4K5, LARP6, IZUMO1, ABHD17B, HOXA13, RNF182, VPS39, ZIC2, RNF19B, LTC4S, SYNGAP1, UTF1, TAFA3, PLXNA4, DCUN1D1, ADGRG6, RSPO1, ATMIN, CRNDE, OSBP, FZD8, ZDHHC22, HIF3A, MAST4,
MATCAP2, PPP2R1A, ADRB1, TMED8, NPEPPS, SCARF2, C1orf35, OGFR-AS1, HIC1, CERS5, VPS26B, CARMIL1, AVP, GADD45G, ADAMTS15, MFAP2, NFKBIZ, SUSD6, EGR3, FERMT2, CDKN1C, FAF2, CPZ, LDLRAD2, GP6,
PLEKHF2, NTSR2, ERMAP, UBAP1, TUBB2B, MYCBP2, B3GAT2, DOLK, RIN1, CFAP90, ITGAX, SLC2A9, UBP1, DUX4, MAN2B2, CR2, FREM2, RAI14, LTAP1, SIX4, HBQ1, TAC1, AGAP3, SP5, LOC101054525,
DDN, FBXW11, DNLZ, CASD1, PRAM1, EBAG9, HPS3, SLC8A1, AK3, PSEN2, LINC00954, BMP2, SH3GL3, FLG, ZNF747, LINC00674, GSR, RUVBL1, TMEM229A, MEIS2, BDNF, SH3KBP1, SNTB2, ZNF488, SEPT5-GP1BB,
PITX3, IL17REL, KISS1, CCN1, PDX1, DNAJA3, NYX, SRSF3, RPS7, TNFRSF18, FLJ44511, FOXD2-AS1, JSRP1, MAN2A1, RPL13, DPCD, CHKA, AP1S2, CDC14B, EIF4E2, LOC285074, MCTP1, MLN, PGGHG, DAPK1,
EFCAB6-AS1, DNAJA1, KBTBD2, SLC9B2, SH2D4A, ACVR2B-AS1, CSMD1, SLC6A12, DCTD, GRID2IP, UBE2T, ILRUN, FXR2, SCD, TBX19, SHBG, SFT2D2, TCF24, GPR135, PANX1, NT5C3B, TMCO6, POLR3B, JAK2, ATP1B3,
PDE2A, ZNF354B, CDC27, MINAR1, B4GALNT1, HLA-A, PSMG4, SNCAIP, ULBP2, TP53I3, TBC1D10B, DEK, MARCKS, MIR4466, RCBTB2, ZNF211, DERL3, MIR4479, P2RX1, SLC22A1, TNFRSF21, LAMC2, PAFAH2, COL4A4, LOC100130691,
POFUT1, POMP, WDR47, PAGR1, PRKCH, ATXN7, DGKE, MEG9, DNASE1L2, SATB2, CREM, PGCKA1, DOCK8-AS1, KIF5B, SAMD12, MAML2, SAMD12-AS1, ELOA, GBX1, FOXD2, SLC30A1, ARIH1, POM121L10P, C1RL, BCL7C,
MIR762, DHFR, PLAG1, CA8, DNPH1, LRRC14, C5orf24, LPIN1, UBE2G1, KALRN, ZSCAN12, TMEM8B, EFCAB13, SUMO2, DHH, USP44, PLAGL1, ARHGAP22, ZNF367, ZNF605, CHRNA4, RRM2, FAM81A, MIR5090, MRC2,
ELOVL1, PLA2G4C, MCM4, GPC2, MAPT-IT1, LIPE-AS1, LNX1, IFI6, MAT2A, FAM169A, MIR548A2, HSPA12A, ZNF702P, ZSWIM4, HPCAL4, CLEC12A, IARS2, CADM3, C1orf141, NAE1, KDM1B, TCF21, STIP1, LOC150935, MUC20,
TRIM17, FEV, SPATA7, FST, SLC29A4, LYPD6, TTC13, HMGA1, YWHAH, YWHAH-AS1, ALX3, FBXO2, DNAAF11, FOXN4, ALOXE3, NXT1, PXN, MARCHF3, ACHE, PTPMT1, GLB1L3, NDUFS3, PIWIL3, SLC12A6, ZIC4,
TCL1B, PYY, HLA-DOA, TOR4A, ARHGAP19, RAD23B, ZNF408, ELFN2, SP140, RGS11, TMEM178A, SLC4A9, HOOK1, KRT7, KCNA3, UBE2Z, VWA5B1, ADM2, LOC646862, PP14571, TNFRSF13C, DDRGK1, NOX5, NKD2, CRIP1,
ZNF813, NPR3, ZNF200, NMU, PABPC1, STARD10, H1-10-AS1, NTRK1, PPP4R2, HCP5, MRTFB, POU3F3, RAB3A, FEZF1-AS1, UGCG, TCF20, TP53, HOXA-AS3, LIN7B, MACROD1, KCTD2, CFL2, BPIFB6, RAB19, ANKS6,
NME4, DNM1P35, TRIR, FAM163B, DUSP5, BAG1, MPST, SVOP, TDH, KAT2B, KISS1R, PLEKHH3, OTOS, KLHL7, ZNF347, MT1A, HAPLN2, LINC00616, TMEM65, SAPCD2, FADD, BLVRB, LBR, PGM2L1, TUBA4A,
NOL12, CYP26B1, FBLIM1, TACR2, HSD17B14, OSR1, FOXD4, PRPF18, SLC35E2B, ST6GAL2, PSD3, MICOS10-NBL1, MIR149, SEMA3C, JPT2, LOC100128568, SOX9, LOC729683, ZAR1, FBXO17, TMEM107, SLC30A2, C20orf144, WDR17, CEBPA,
NLE1, EARS2, SPECC1, RGS10, IRF3, LHX4, GPC5, DDX56, NDRG4, ADAT1, ATXN2L, LRRC3, INSM2, PTCHD4, LOC401463, GORASP1, MAP2K4, SEMA6A, WDR77, HNF4A, NXPH4, DUSP28, ATP5PB, RCN2, DPEP2,
CHST5, CDC73, MOGS, BLVRA, FHIP1A, APP, SYT5, ADGRA1, ASB18, TPD52, PCSK7, RIOK1, GRHPR, PECR, DENND6A, TMEM170B, FOXB1, NAXD, MAVS, LINC00242, CPAP, KCNAB3, TIPE3, SOWAHB, PRPH,
ALDH3B1, REV3L, KCTD12, CCDC140, ZNF512, MINDY3, CHAMP1, SRPK2, BCAP29, GPR153, PGAP1, VAX1, CDKN2B-AS1, MIR4304, MRPS25, PTPN5, LOC441242, PGF, LOC440173, CAD, UHRF2, ANKRD31, SFTPC, DSC3, EMX2,
LIMS3-LOC440895, ZNF334, CANX, TLR5, CSPG5, TMEM51-AS1, LIF, MOB2, CEND1, FAM43B, ZNF98, PTPN9, BUD23, TBC1D24, ZFP36, ARHGAP27, LINC00667, MYO1E, PCBP1, ADRA1D, TBC1D12, NR4A3, SYCN, CRB2, HNRNPU,
ENTREP3, EPC2, SEC24B-AS1, LPAR2, SLC25A36, SP7, FTCD, DPYS, SSNA1, IGSF9B, KDM4A-AS1, UTP4, RUNX2, MTOR, BATF3, LOC646999, PGC, PSKH2, IRX5, B3GNT2, SCNN1A, SLC18A2, MRGPRF, LINC00957, GSTM2,
GCC2, GSTM4, GAREM2, COL1A1, ANKRD18A, LOC100130539, EPHX3, PYGO1, LZTR1, AMER2, ARHGDIG, MIGA2, PPP2R3C, SRSF5, PSTK, PALM3, LINC02381, CCDC157, CKM, GTF2IRD2, PRKCQ-AS1, EXOC3-AS1, FBRSL1, SIX3, TCF4,
GDI2, DNAI1, TGFBR1, CAPN12, CDK4, TRIM41, SLC26A5, TMEM218, TNN, ZNRF2P1, PROB1, IMP3, MCOLN2, GPR27, FUT8, SYNGR3, RASD2, OCIAD2, SREK1, ZNF493, OTUD1, RALGAPA2, SNTA1, ABO, CXCL16,
DCST1, CCDC30, KIAA0753, NLRX1, FAM78B, ACTG1, PAK6-AS1, CAPN2, CORO6, PSMA8, LOC440434, MICALL1, GAS2L2, LY6E, ABCA13, ZBED3, TTYH2, VAX2, CSNK1A1, PRKG2, HYMAI, THAP10, SPDYC, SNHG5, FNTA,
ARMC1, ZNF552, GALNT6, FOXL2, TYMP, MEN1, TTC9, SNAPIN, NBPF8, ARHGAP39, FLJ22184, PLEKHA2, MGAT4C, ACY1, B3GNT9, EWSR1, FOXD3, MAFF, LOC100272217, PYCARD, FAM89A, MASTL, DACH1, A1CF, SYTL3,
ESPNP, ANXA8, LGI2, ATP1B2, MOCS3, CEP43, LRRC43, PGLS, BTBD2, HERC5, BACH1, PTPN13, AFF4, CPEB2, SYT8, CXCL12, METRN, RNF103, LNX2, TP73, TRIM33, ZBED5-AS1, GPATCH1, POTEA, TSPAN12,
DMAP1, UPF3A, CUL3, SFRP1, NANS, FPGS, RGMB, COL11A2, MGA, UNC93B1, KIFC1, P4HA2, SCYL2, DEPDC4, BMP4, AKAP1, XYLT1, RTTN, FAM131B, NT5DC3, FSD1L, MIR4523, ADD2, GIPC1, SEPHS1,
GPRIN3, FGF22, SUGP1, RBBP8NL, CHCHD2, CDKN2B, MINDY4, DIRAS3, GGPS1, CTF1, NYNRIN, TNFRSF8, KLF2, CPLX2, TARM1, MCM3AP-AS1, MAF1, MIR9-1HG, NDUFAF8, ZNF597, C22orf39, MARVELD2, PRR25, RFK, MPC1,
TYSND1, INPP1, NSMF, ARMC5, NUP98, SPMIP6, MEIS3, SBSPON, TNNC2, TNFSF13, SHCBP1, PIAS2, SRRM4, OBI1-AS1, TM9SF3, GALR3, NPM1, DEPDC1B, BFSP1, HOXA11-AS, GCK, TRABD, DIO3OS, HOPX, STOML3,
CTSD, MMP25, TGIF2, COL11A1, ATP7B, EVA1B, CMPK2, AP3M2, ITPKA, SEPTIN8, RCOR2, FBXL4, HNF1B, NOVA1, AKR1B15, WNT10A, KCNJ13, PATL1, SLC35C1, LRRC1, KLRG2, GAL, GIGYF2, MOB1B, LMO4,
AGO3, SLC39A10, PARP15, RHOG, CHIT1, HSF4, METAP1D, PES1, SNRNP200, NRTN, FAHD2B, PARVA, SPIN1, ETS1, PLEKHA1, CCDC81, PPM1D, MEX3D, PLAT, LYL1, ARPIN-AP3S2, CPN2, SOCS1, INSRR, TSTD1,
RFLNA, GBX2, MAP3K4, RNF216P1, SCARB1, FBXO33, TKTL1, MIR3678, CCNJL, NEDD9, CATSPER2P1, SNRPB, LSM10, SRSF2, TP53TG1, CROT, CACNA1I, PHF24, RAB9A, CCDC68, PKD2, LIMD2, RAD21L1, SEMA3B, SLC26A10P,
RCAN2, EYA4, SGCZ, SINHCAF, SND1, CALM1, LRFN5, POU2F1, MSX2, GPR12, C21orf91, ZNF773, NAMPT, GSG1L, CHRM5, IL17C, HAND1, AVL9, MAP6, SENP8, EGFR-AS1, FAM30A, PRDM12, DOC2GP, SLC35D1,
SCAND1, KLF16, CLCF1, RIPPLY3, AAAS, LOC344967, DNAI2, PHETA1, B3GNT7, ANAPC7, LYPLA1, NEK7, FZD10-AS1, SIRT6, WNT2B, CRTAC1, TAGLN3, KANSL2, BNIP1, OSR2, NRN1, MB21D2, PDXDC1, MGC20647, GNG13,
NANOS1, SPEN-AS1, HACD2, SPATA22, RILP, CBR3-AS1, SBF2-AS1, LOC440028, LCN6, VPS18, HECA, POU4F2, KLF1, TGFBR3L, MCHR2, FSTL1, HOXB5, FLT3LG, RAB40C, RAB22A, FOXP3, PDE6D, ISYNA1, WDR53, SLC60A1,
DBX1, OAZ2, CDK20, EPOP, PPP1R36, PP12613, POLL, SVBP, NASP, PRSS57, ANKRD18DP, DRD4, ZCCHC2, PPP1R14B, ZFC3H1, ZNF26, ADCK5, EZR-AS1, NOP10, COXFA4L2, MT1IP, EOMES, CRIPTO, HBZ, GGN,
TTC9B, WWC2-AS2, ABHD4, MYB, SLC31A2, GNG10, DNAJC25-GNG10, NELFCD, GMIP, ATXN7L3, FERMT1, SDHAP3, CFAP47, GDF15, C19orf33, ZCCHC3, SPATA6L, NR3C1, SHROOM1, LRRC2, RAMP2-AS1, ARMC10, SBK1, RHOQ, TENM4,
PCED1B, VPS9D1, FDX1, SLC6A19, POLR3C, MARVELD3, CD83, GTF3C6, RPL38, XRCC6, FAM221A, COL6A4P2, UBE2Q2, SPACA4, ARB2A, LOC643355, C11orf21, LMAN1, RBM17, CES3, GINS3, L1TD1, TBXT, CLMP, SELENOV,
CHTF8, DLX3, DPM2, ID4, ZNF407-AS1, CYP27C1, NUGGC, SRGAP1, SLA2, COL28A1, FOXC1, C2CD4D, FEM1B, SERPINH1, HERC2P3, LOC100507557, FAM91A1, STEAP2, RNF175, NCAN, PLCD1, PANK4, SMIM43, BRD7, LRRC61,
OTOG, AURKA, ZNF517, ZNF879, PLPP6, COL9A1, OPCML, FLVCR2, NRBP2, KRT18, PIP4K2C, KRT72, ERBB3, CRB3, SMIM1, LOC100268168, MIR210HG, SLC30A3, MIR210, PGRMC2, CDC50B, HOXD11, CEMIP2, DGKQ, NOVA2,
LOC440040, CKB, SIX6, MIR9-2HG, PRDX2, TCAIM, TASOR2, CACNA1G, ZNF808, CALY, OTX1, LOC100132891, NR4A1, SRM, SCAF11, SLC30A10, KLHDC1, RNF24, LTB, FAM43A, KCNQ4, DOK1, FGF11, USP22, CTNS,
ZNF555, ITGA4, ITPRID2, ANKRD30BL, NDP, ARHGAP45, MAU2, RHBDL1, SULF1, FNDC4, RELA, CLOCK, SFXN1, MIR4785, IL1RAP, DLEU2, MCIDAS, CATSPERZ, DDX3X, ZNF746, LOC148413, RRAGC, ATP6V0A4, SOBP, MIR4469,
LOC285768, ADGRG7, ASB16-AS1, WTIP, CDR2, CFAP119, PRDM14, TRAM1, BANP, SERPINB6, CREB3L1, LOC729506, DICER1-AS1, LHX9, FBXL21P, COMP, NPTX1, WIZ, FAF1, CTNNA2, MAPKBP1, DUSP9, DIPK1A, LAG3, S1PR3,
POPDC1, HDGFL3, FSD1, KRT28, PGP, PEX2, QSER1, SH3RF1, GNB5, HHIP-AS1, GNAS, HCG11, MT1L, MT1M, PIK3AP1, SELENOK, POM121L12, NUP205, LOC100507634, CDV3, ETV3, LTBP3, STEAP4, ANKRD52, ZBTB45,
AHRR, C2CD2, NXPH3, RAB32, TLX2, NKX6-1, RELN, SDF2L1, CLDN5, KCNC4, TTC19, ZPLD1, VIPR1, BMP7, RIMS3, APBB2, FAM47A, ERN2, ATP2B4, ISM1, TDRD7, SSTR3, PCID2, PPAN, LRRK1,
HDAC3, CELA3A, RANBP9, GPIHBP1, SESTD1, GZMM, ATP4B, EN1, ATP7A, CCDC149, CIBAR1, ESAM, BTN1A1, SYT12, GAN, NXNL2, PLPP3, LOC648987, FGD6, WSB1, APCDD1L, TRIML1, FAM47B, TMEM63B, CRPPA,
TMED4, KDM1A, TRIB1, HHAT, SDK1, PROC, EPHA7, FAM181B, SPNS1, C8orf44-SGK3, ANTKMT, DYNLT1, C1orf50, P3H1, C14orf39, DKKL1, LGALS4, PDGFD, MSX1, DDI1, LHX2, SZT2, DPYSL3, UCN, ZNF697,
HEIH, GABRA3, LINC00847, SENP3-EIF4A1, GDNF-AS1, SMAD2, HMX1, CLTRN, NSD2, PDPN, ZNF716, FAM241B, SLCO1B3, ANO8, KAZALD1, OCEL1, APOBEC3A_B, MT1G, AMIGO2, CBX4, KCNT2, SMURF2, MMP23B, PIK3R1, EHMT2,
MCFD2, SMIM8, COQ3, EMB, KIF2A, MCM5, SPRYD7, GLDC, TNFRSF19, ZNF629, EPB41L1, CCDC61, CLTC, MCOLN3, CEP55, ROBO3, ERVMER34-1, KCNK1, PIP5K1P1, ROMO1, DIAPH2, TYW2, MIR3960, ATG10, KLHL11,
MST1P2, CCNE1, FOXP2, SATB2-AS1, PTPRN, SEMA5A, POU3F1, NUP42, RNF220, TVP23A, HRH3, NRCAM, C2CD4B, PAN3-AS1, LAYN, MFSD11, RAMP2, NDEL1, GTF2H1, SMKR1, LOC339975, MGAT2, HMX2, RIMS1, ARRDC4,
RPL19, HMBS, DDHD2, ARHGAP27P1, MGST2, AUH, NAF1, TAFA1, ASPNAT, EPB41L4A, MSI1, KNOP1, TFAP2C, BOC, NKX3-2, TULP1, TNFRSF6B, ZNRF2, ZNF281, CLU, HAPLN3, VPS26A, ZNF846, TNFSF12-TNFSF13, FOXD4L1,
NBR1, ANXA5, ARHGAP44, SLC28A1, RAB6D, GSTO2, LINC00900, TIFA, IL12RB2, VSTM2B, SLAIN2, SAP30BP, SZRD1, C17orf58, DPRX, RING1, ZFP14, FBXO3, DLX4, ZFAND5, IMPACT, RAB1B, FAM219A, LRRC45, STX1B,
SNRPA1, EMX1, KLK4, C2CD4A, SEPTIN4, ACADS, ZFTRAF1, A2ML1, NDST3, CTXN1, RNF38, EEA1, RAB42, HMGB1, ARRB2, PDE3B, ELL3, H1-8, GNRHR2, ELOA2, FBP1, TSKS, PALLD, P4HTM, CENPBD1P,
SALL1, FHL2, IRX4, NECAB1, DUSP29, CSGALNACT2, JKAMP, QTMAN, NRBP1, C22orf15, MSX2P1, LEFTY1, SOX30, CAP2, LY9, APPL1, FAAH, COPS9, AMN, MIR193A, TLL1, SMPD3, VGLL2, SLC1A5, TMEM255B,
ADAMTS17, SNRPA, AGBL4, RPL21, RPA1, HOATZ, PINLYP, BYSL, PRRT1, PRR22, LTA, FBXO5, SCARA3, CATSPERQ, NFE2L3, SOCS3, AKAIN1, KLHDC8A, CRHBP, FOXA1, BDKRB1, ARPC2, ASIC1, IFT27, GPRC5A,
LDB3, SOCS6, PDE6C, SPRNP1, USP30-AS1, ERO1B, AURKAIP1, RNF207, MKI67, SYF2, CERNA1, ARF6, ABCA7, DLGAP3, LIPA, NEUROG1, AGBL3, LOC100128593, TRABD2A, PAPOLG, DYNLL2, DIPK2A, GAA, PLCL1, MIMT1,
ARL15, TATDN3, JPH3, ACTL8, ZNF22, BAX, PUF60, DLL1, NRL, NHLH2, FOXA2, GRIP2, CNR2, PNPLA1, SACK1E, BOLA2, TSNAX, EFR3B, MFSD2B, FGF3, HCN4, C9, LOC100129175, MIR9-3HG, ATG13,
ESPN, MAP3K15, H3C6, AP5Z1, ZNF214, TBX3, TBX4, NKX2-3, HNRNPAB, AP3B2, JMY, TRIM3, NCDN, FLJ39080, HOXA6, TBR1, RPGRIP1L, F7, IKBIP, ZC3H6, SPMIP5, NME2, VAPA, FLT3, PRKRA,
DIPK1C, PJVK, TUBA4B, TECTB, ACD, BNIP5, GDF11, GUCY1B1, ZC3HAV1L, IDI1, SMIM10L2B, MAPK13, DPP7, UBXN2B, KRT10-AS1, KRT10, NUMB, BCL2L2-PABPN1, IL20RB, B3GNT8, TMIE, WNT10B, USP30, TBCEL, COPG2,
TSGA13, MSANTD1, SP3, LINC00092, LOC100132215, TRIM13, MAGI1, FLJ13224, TAMALIN, LOC254896, RPS6KB2, TTC3, SPAG6, SBSN, RNASEH2B-AS1, RNASEH2B, ROR1, KCNK6, SLA, SFT2D3, TNKS2, TIAL1, ZBTB43, CHCHD4, LOC284865,
TMEM74B, GCLM, SUPT20HL2, CCDC39, MBNL2, CENPQ, HOXC13, TBX1, C19orf73, NEK6, ANKRD13D, SFPQ, NT5C2, NOL7, ZCCHC24, ARK2C, ME1, KIRREL2, TMEM200B, WDR93, CEBPB, MRPL44, SPMIP8, PPP6R1, RMND5A,
REM2, WFIKKN2, MAFA, ABHD12B, DPY19L3, LRRC37BP1, LRRC56, PARP14, FTCDNL1, OSGEPL1, RNF39, CDH9, EPCAM, KLF14, GZF1, VAC14-AS1, MAST2, LY6H, GLOD4, GJB2, CCR10, GJB6, RPP25, WDR62, SMIM10L2A,
RPGRIP1, ADNP, F2, ZAR1L, PIM1, RER1, ZNF688, MIR940, SACM1L, PROK2, SEZ6, ATF1, SHISA2, ACTR2, LRSAM1, TMEM17, NKX1-2, PRXL2A, FGF17, HABP2, B3GALT5-AS1, ATXN8OS, RPL37, HES5, BRWD1,
AJAP1, PNPLA4, CCSAP, FTHL18P, PTGES3, MNMIP1, CNPPD1, SERPINE2, ST8SIA6-AS1, C1QL1, ST8SIA6, NLRC3, ACACA, COL12A1, SPSB3, AQP11, ZNF219, ARIH2OS, TNFRSF10A, FAM66A, ZNF148, WDR86-AS1, ZNF880, HES6, NYAP1,
LILRB2, ZNF286B, BEND4, PAAF1, PSMC1, FIGLA, SHOX2, ERMP1, RGPD1, HOXD4, RP9, CABCOCO1, EVL, B4GALNT2, RGS20, GBA3, ZBTB18, MAP1LC3B, SLC4A4, TNFRSF10C, LYSMD3, KCNQ5, IER2, HELQ, TMEM127,
PTEN, TNFSF9, FAM8A1, ITGAM, GOLGA4, SNHG28, RASL10B, NR2F1, NT5C3A, PPP2R5B, PVALB, VTI1A, RASEF, UBE2V2, UBFD1, GNS, SHC4, CD34, LINC00658, ITIH5, PRSS55, SP8, MIR1914, IGDCC4, PLEKHB1,
H2BC12, KLF4, FAM225A, FAM218A, HARS2, FLJ16171, RAPGEFL1, RNF170, TUFM, CDK9, PROX1, NUFIP2, SENP5, SIM1, SYT2, ZFAND2A, KBTBD11, CEP104, C19orf81, RBAKDN, GABRB1, B4GALT2, SUSD3, NODAL, SOWAHC,
APC2, TBC1D7, FKBP5, COL8A2, KLK6, KIRREL3-AS3, MUC2, FAM171A2, NDUFC1, DOCK8, ACTL7A, ALKBH5, MIR137HG, ZNF513, HOXD9, MCF2L2, PDE6G, FRRS1L, AKR7A3, DNER, RAD1, SLC5A7, LOC100129917, LOC284395, CNTN5
